# increased transitional stage T3 B cell number

Organism: Mus musculus
Source: Mouse Genome Informatics, Mammalian Phenotype annotations of single-gene genotypes

greater number of a type of a transitional stage B cell that expresses surface IgM and IgD, and CD62L; it is an anergic B cell that does not proliferate upon BCR signaling, is found in the spleen and lymph nodes, and has the phenotype surface IgM-positive, surface IgD-positive, CD21-positive, CD23-positive, and CD62L-positive

Genes whose perturbation gives this phenotype (1):
- Cd79a (CD79A antigen (immunoglobulin-associated alpha)): Cd79a<tm1.1Rsky>/Cd79a<tm1.1Rsky> PMID:21841126

Identifier: MP:0010229
Synonyms: increased T3 stage B cell number; increased transitional three stage B lymphocyte number; increased transitional three stage B-cell number; increased transitional three stage B-lymphocyte number
Parent terms: is a increased transitional stage B cell number; is a abnormal transitional stage T3 B cell morphology
